Organism: Candida dubliniensis CD36
Source: Gene Ontology annotations
Aspect: molecular function
Evidence codes: IEA electronic annotation

Genes annotated directly (1):
- CD36_00870 (uncharacterized protein): enables, IEA

GO term: phosphatidylserine binding
Binding to phosphatidylserine, a class of glycophospholipids in which a phosphatidyl group is esterified to the hydroxyl group of L-serine.
Identifier: GO:0001786
Parent terms: is a phospholipid binding; is a anion binding; is a modified amino acid binding
